Revesz syndrome
Danio rerio, Alliance of Genome Resources disease annotations

A dyskeratosis congenita that has material basis in a mutation of the TINF2 gene on chromosome 14q12.

Identifier: DOID:0070026
Synonyms: DKCA5; dyskeratosis congenita, autosomal dominant 5; exudative retinopathy with bone marrow failure; Revesz Debuse syndrome
Parent terms: is a syndrome; is a Autosomal Dominant Dyskeratosis Congenita; is a Metabolic Bone Diseases
Evidence codes: IEA electronic annotation

Associated genes (2):
- zgc:113263 (zgc:113263): implicated via orthology, IEA based on TINF2 (Hsa)
- tinf2 (TERF1 (TRF1)-interacting nuclear factor 2): implicated via orthology, IEA based on TINF2 (Hsa)
